Pathway: purine deoxyribonucleosides degradation
Species: Homo sapiens
Database: Biocyc, Enrichment Map gene sets
Identifier: PWY-7179-1

Genes (2):
PNP ADA
